fbxl15
Danio rerio, FishEnrichr library GO Biological Process 2018

Set type: genes annotated to a Gene Ontology biological process

Genes (53):
abtb1 spoplb siah2l maea ube2b psma6b fbxl8 ube2ka psma6a fbxl2 rad23ab psmd4a ube2s spsb3b fbxl16 ube2j2 spopla si:dkey-23n7 ube2w psmb9a ube2a ubxn11 ube2r2 kctd5a fbxl5
ubr2 ddb1 rmnd5b rad23aa erlec1 rpgrb psmb8a siah1 trim2a ube2kb si:rp71-45k5 trim2b hspa5 ubr3 hspa13 spsb3a fbxl17 fbh1 bag6l fbxl4 fbxl18 dcaf11 psma6l vcp psmd4b
si:ch1073-228b5 fbxl7 ubr1
